Relations of Homo sapiens AVPR2 in MSigDB transcription factor motif sets, through Pathway Commons

AVPR2 has its expression controlled by ZEB1.